Organism: Canis lupus familiaris
Source: Gene Ontology annotations
Aspect: biological process
Evidence codes: IEA electronic annotation

Genes annotated directly: involved in, IEA (8):
- C2 (complement C2)
- C3 (complement C3)
- C5 (complement C5)
- C7 (complement C7)
- C8A (complement C8 alpha chain)
- C8B (complement C8 beta chain)
- C8G (complement C8 gamma chain)
- C9 (complement C9)

GO term: complement activation, GZMK pathway
Any process involved in the activation of any of the steps of the granzyme K pathway of the complement cascade which allows for the direct killing of microbes and the regulation of other immune processes.
Identifier: GO:0160257
Synonyms: complement activation, granzyme K pathway
Parent terms: is a complement activation; is a innate immune response
